microRNA set: C1orf126
Species: Homo sapiens
Database: miEAA, NPInter mature

microRNAs (1):
- hsa-miR-106a-3p
